Organism: Homo sapiens
Source: miEAA, miRTarBase mature

microRNAs (5):
hsa-miR-15a-5p hsa-miR-99a-5p hsa-miR-16-5p hsa-miR-100-5p hsa-miR-26b-5p

microRNA set: RAD51C
